GO term: mitotic spindle astral microtubule end
Species: Mus musculus
Database: Gene Ontology annotations
Description: Any microtubule end that is part of a mitotic spindle astral microtubule.
Identifier: GO:1905721
Synonyms: mitotic spindle astral microtubule tip
Parent terms: is a microtubule end; part of mitotic spindle astral microtubule
Aspect: cellular component
Evidence codes: IEA electronic annotation; ISO sequence orthology; ISS sequence or structural similarity

Genes annotated directly (3):
- Mapre1 (microtubule-associated protein, RP/EB family, member 1): located in, IEA; ISO
- Mapre3 (microtubule-associated protein, RP/EB family, member 3): located in, IEA; ISO
- Misp (mitotic spindle positioning): colocalizes with, ISS; IEA; ISO
